# Renal pelvis and ureter transitional cell cancer

Organism: Homo sapiens
Source: Enrichr library Rare Diseases AutoRIF Gene Lists
Set type: genes associated with a disease
Resource: https://amp.pharm.mssm.edu/geneshot/

Genes (74):
ABO, ADM, AIDA, ANLN, APC, BAD, BAX, BIRC5, BRAF, CASP3, CD34, CD44, CDKN1A, CDKN1B, CEACAM5, CGA, CKAP4, CPD, CPM, CRP, CTNNA1, ECD, EGF, EGFR, EPCAM,
ERBB2, FAS, FGF2, FGFR3, FOXA1, GAN, GPT, HIF1A, INHA, KIT, LEPR, MDM2, MKI67, MLH1, MSH2, MSH6, MVD, NIN, NMS, NODAL, OAT, OCM, OSCAR, PAH, PCNA,
PDGFRA, PKD2, PLAUR, PML, PMS1, PMS2, POLE, PTEN, PTGS2, REN, RET, RHO, RRM2B, SMAD4, SPINK1, TACC3, TANK, TERT, TP53, TTPA, UBC, UMOD, UPK3A, UST
